# retinitis pigmentosa 61

Organism: Mus musculus
Source: Alliance of Genome Resources disease annotations
Evidence codes: IEA electronic annotation

A retinitis pigmentosa that has material basis in mutation in the CLRN1 gene on chromosome 3q25.

Associated genes (1):
- Clrn1 (clarin 1): implicated via orthology, IEA based on CLRN1 (Hsa)

Identifier: DOID:0110373
Synonyms: RP61
Parent terms: is a retinitis pigmentosa
